mesendoderm development
Caenorhabditis elegans, Gene Ontology annotations

The process whose specific outcome is the progression of the mesendoderm over time, from its formation to the mature structure. In animal embryos, mesendoderm development gives rise to both mesoderm and endoderm tissues.

Identifier: GO:0048382
Parent terms: is a anatomical structure development; part of endoderm development; part of mesoderm development
Aspect: biological process
Evidence codes: IBA biological aspect of ancestor; IGI genetic interaction; IMP mutant phenotype

Genes annotated directly (6):
- skn-1 (BZIP domain-containing protein;Protein skinhead-1): involved in, IMP PMID:1547503
- sinh-1 (Stress-activated map kinase-interacting protein 1 homolog): involved in, IGI with mlst-8 PMID:23973804
- sdz-1 (Skn-1 dependent zygotic transcript 1 protein): involved in, IMP PMID:15737937; IBA
- sgk-1 (Serine/threonine-protein kinase sgk-1): involved in, IGI with skn-1 PMID:23973804
- let-363 (Target of rapamycin homolog): involved in, IGI with skn-1 PMID:23973804
- mlst-8 (Target of rapamycin complex subunit lst8): involved in, IGI with mlst-8 PMID:23973804
